# familial adult myoclonic epilepsy 3

Organism: Xenopus tropicalis
Source: Alliance of Genome Resources disease annotations
Evidence codes: IEA electronic annotation

A familial adult myoclonic epilepsy characterized by onset between 10 and 40 years of age of cortical tremor, mainly affecting the hands and voice that has material basis in a heterozygous 5-bp repeat expansion in the MARCHF6 gene on chromosome 5p15.2.

Associated genes (1):
- marchf6 (membrane associated ring-CH-type finger 6): implicated via orthology, IEA based on MARCHF6 (Hsa)

Identifier: DOID:0111695
Synonyms: FAME3; familial cortical myoclonic tremor and epilepsy 3; familial cortical myoclonic tremor with epilepsy 3; FCMTE3
Parent terms: is a autosomal dominant disease; is a familial adult myoclonic epilepsy
